Streptococcus pyogenes MGAS6180: curated Gene Ontology annotations
Source: UniProt-GOA
Evidence codes: EXP inferred from experiment; ISS sequence or structural similarity

glycerol metabolic process (biological process, GO:0006071)
- glpK (Glycerol kinase): involved in, ISS

symbiont-induced defense-related programmed cell death (biological process, GO:0034050)
- speB (Streptopain): involved in, ISS

symbiont-mediated evasion of host immune response (biological process, GO:0042783)
- speB: involved in, ISS

symbiont-mediated suppression of host autophagy (biological process, GO:0140321)
- speB: involved in, ISS

extracellular region (cellular component, GO:0005576)
- speB: located in, EXP PMID:7516997

host cell cytoplasm (cellular component, GO:0030430)
- speB: located in, ISS

host cell cytosol (cellular component, GO:0044164)
- speB: is active in, ISS

host extracellular region (cellular component, GO:0043655)
- speB: located in, EXP PMID:7516997; is active in, ISS

cysteine-type endopeptidase activity (molecular function, GO:0004197)
- speB: enables, ISS

glycerol kinase activity (molecular function, GO:0004370)
- glpK: enables, ISS
